mono-olein transacylation activity
Bos taurus, Gene Ontology annotations

Catalysis of the reaction: mono-olein + mono-olein = diolein + glycerol. Mono-olein, also known as mono-oleoylglycerol, is the monoglyceride formed from oleic acid, 9-octodecenoic acid; diolein is also known as dioleoylglycerol.

Identifier: GO:0051264
Synonyms: acyl-CoA-independent mono-olein transacylation; MOG transacylation; mono-oleoylglycerol O-acyltransferase activity; mono-oleoylglycerol transacylase activity; monoolein transacylation; monooleoylglycerol O-acyltransferase activity
Parent terms: is a acylglycerol O-acyltransferase activity
Aspect: molecular function
Evidence codes: IEA electronic annotation; ISS sequence or structural similarity

Genes annotated directly (1):
- PNPLA2 (patatin like phospholipase domain containing 2): enables, IEA; ISS
